# PMC9473489-CTM2-12-e990-s010.xlsx-five Down DEGs list-Unnamed 3

Organism: Homo sapiens
Source: Enrichr library Rummagene signatures
Set type: gene sets mined from supplementary tables of open-access papers
Resource: https://rummagene.com/

Labelled down (653):
AADAT, AASS, ABCC9, ABHD3, ABI3BP, ACADSB, ACER3, ACTR6, ADAM10, ADD3, ADGRG7, ADK, ADM2, AFF1, AGA, AGFG1, AGPS, AKAP11, AKAP12, AKAP3, AKAP5, AKAP6, AKAP9, ALG11, AMN1,
ANKRD40CL, ANKRD6, ANO1, ANO4, AP3B1, AP3S1, APBB1, APC, ARAP2, ARHGAP18, ARHGEF28, ARHGEF3, ARL14EP, ARL6IP6, ASPH, ATAD1, ATAD2, ATF2, ATF7IP, ATF7IP2, ATG4C, ATIC, ATL2, ATOSA, ATP6AP2,
ATR, ATRN, ATRNL1, AZIN1, B3GNT2, B4GALT6, BAG5, BCCIP, BCL10, BHLHE22, BLTP1, BMS1, BRAP, BRDT, BRIX1, BRWD1, CAB39L, CADM2, CADPS, CARMIL1, CARNMT1, CASP6, CAT, CBR4, CCDC146,
CCDC178, CCDC18, CCDC39, CCDC43, CCDC60, CCDC66, CCDC7, CCN5, CCNG1, CCP110, CCSER2, CDC50B, CDCA7, CDH18, CDH6, CDH8, CDYL, CEBPZ, CENPC, CENPE, CEP152, CEP162, CEP20, CEP290, CEP295,
CETN3, CFAP210, CFAP299, CFAP418, CFAP52, CFAP77, CGNL1, CHADL, CIP2A, CLDN12, CNOT2, CNTN6, COA7, COG8, COL16A1, COL9A1, COLQ, COMMD8, COPS2, COX5A, CPAP, CPD, CPS1, CREB5, CSDE1,
CSGALNACT2, CSTF1, CTNNA2, CUL5, CWC22, CWF19L2, CYB5R1, CYP2C18, CYTIP, DAPP1, DAW1, DCAF17, DCC, DCK, DCLRE1A, DDX1, DDX3X, DIAPH2, DIRAS2, DISP1, DLAT, DLGAP5, DLST, DNAAF8, DNAJC18,
DNAJC7, DNAJC9, DNTTIP2, DOCK8, DOCK9, DOK6, DPPA3, DRG2, DSCAML1, DTWD2, DUSP18, DUT, DZIP1, E2F2, EBF1, ECI2, EDN1, EEF1A2, EEIG2, EFCAB10, EFHC2, EFNA5, EIF2B1, EIF4G2, EIF5,
EIF5A2, ELAVL2, ELK3, EMILIN2, EML6, EPRS1, EPX, ERCC6L, ERLEC1, ESF1, ETAA1, EXO1, EXOC1, EXOSC10, EYA1, FAM135A, FAM13C, FAM221B, FANCM, FFAR4, FGF14, FMNL2, FOXP2, FRMD4B, FSIP2,
GABRB3, GABRG3, GALNT13, GALNT7, GATB, GATD1, GCNT3, GFAP, GLCE, GLMN, GLRA2, GLS2, GNAI1, GNL2, GNPAT, GOLGA5, GOLPH3L, GPAT2, GPATCH1, GPBP1, GPM6B, GPR156, GRAMD1C, GRHL2, GTF2H1,
GUF1, H2AC4, H2AC8, HACD1, HAS2, HDLBP, HECTD2, HEY1, HIF1A, HIVEP1, HOMER2, HPGD, HSPA4, IDH1, IER3IP1, IGF2BP3, IL12B, IL1RAP, IL6R, IMPG1, INTS7, IQCH, ITGA11, ITGBL1, JADE3,
JAK2, JRKL, KAT7, KCNQ3, KIAA0586, KIAA0825, KIAA1143, KIF18A, KIF20B, KIF23, KIF4A, KIF4B, KIT, KLHL29, KLHL8, KNL1, KRABD5, KRIT1, LCORL, LEPROTL1, LIG4, LIN28A, LINS1, LNX1, LRCH1,
LRIG1, LRIG3, LRP1B, LRP2, LRRC3B, LRRCC1, LTN1, LYPD6, M6PR, MADCAM1, MAK, MAP2K6, MARCHF8, MARS2, MASTL, MBTPS1, MED31, MEIOC, MEOX2, MFAP3, MFN1, MIA3, MID1, MIMS1, MIS18BP1,
MKRN2, MLLT11, MOB1A, MOCS1, MORC3, MPHOSPH10, MSI2, MSL2, MTIF2, MTMR11, MTO1, MTR, MTRF1, MTTP, MTUS1, MXD3, MYH14, MYH8, MYNN, MYO5A, NARS2, NBN, NCEH1, NCF2, NCKAP1,
NCMAP, NCOA2, NCOR1, NDC80, NDST3, NEDD1, NEK4, NET1, NHSL1, NIPSNAP3A, NIPSNAP3B, NKAIN2, NKTR, NME7, NOL10, NOL4, NPAT, NREP, NUBPL, NUP133, NUP37, NUP43, NVL, ODF2, ODF2L,
OR10A2, OR10A5, OR3A1, OR6A2, OR8D4, OR8G1, ORC3, ORC4, ORMDL2, OTOGL, OTX2, PAIP2B, PAK3, PALB2, PAN3, PAPOLG, PARD6B, PCBP1, PCDHB1, PCDHGA12, PCMTD1, PCNA, PCTP, PDK4, PDPK1,
PDPK2P, PDSS2, PER2, PHKB, PHTF1, PHYHIPL, PIBF1, PIGC, PIK3C3, PIK3R1, PIP5K1B, PKP2, PLXDC1, PNISR, PNMA8B, PNPLA7, PNPT1, PNRC2, POLA1, POLK, POLR1D, POLR2C, POLR2J, POLR2J2, POLR2J3,
PON2, POSTN, PPIL4, PPM1A, PPP1CB, PPP1R12A, PPP4R1, PPP4R4, PPWD1, PRDM15, PRIM1, PRKD1, PRR16, PRSS58, PSMB4, PSMC1, PSMD5, PSMD7, PTBP2, PTEN, PTGR2, PTPN13, PTPRG, PUM3, PYROXD1,
RAB33B, RAB39B, RAB3GAP1, RAB8B, RABGAP1, RABGAP1L, RABIF, RAD17, RAD18, RAD50, RALGPS2, RASEF, RBBP5, RBBP8, RBL1, RDH10, RFC1, RFFL, RFTN1, RHBDD1, RHBDL2, RHOT1, RIMS1, RIMS3, RLF,
RMP64, RND3, RNF111, RNF17, RNF180, ROS1, RPAP3, RPGRIP1L, RPL21, RPLP2, RPRD1A, RPS11, RPS13, RPS23, RPS6KA5, RTKN, SAXO6, SCAPER, SCARA5, SEC31A, SECISBP2L, SEL1L, SERINC5, SERPINB9, SETX,
SFT2D1, SFXN1, SGMS2, SGO2, SH2D1A, SHISA9, SHOC1, SHROOM3, SHTN1, SKIC3, SKP2, SLC19A2, SLC1A1, SLC22A10, SLC22A25, SLC22A9, SLC25A51, SLC25A52, SLC27A2, SLC27A6, SLC2A14, SLC2A3, SLC39A10, SLC39A12, SLC39A6,
SLC41A2, SLC52A1, SLC52A2, SLC71A1, SLF2, SMARCA5, SMC3, SMG1, SNX16, SNX2, SPATA2L, SPDL1, SPICE1, SPPL2A, SPRR2A, SPRR2B, SPRR2D, SPRR2E, SPRR2F, SPRR2G, SPRTN, SRGAP1, SSB, STARD3NL, STARD9,
STAU2, STK26, STRADB, STXBP3, SUSD3, SWT1, SYDE1, SYT11, TACR3, TAFA2, TARS1, TBC1D19, TBC1D31, TDRD5, TENM1, TERF1, TEX9, TFAP2D, TFDP1, TFDP3, TFG, TGS1, THUMPD3, TIMM10, TLR2,
TLR5, TM2D1, TM9SF2, TMCC1, TMEM131L, TMEM154, TMEM182, TMEM232, TMEM64, TMEM69, TMPRSS9, TMX3, TNFAIP8, TNFRSF25, TNIK, TOP2B, TOPORS, TOX, TP53BP1, TPD52, TPK1, TPP2, TRIM43, TRIM43B, TRIM49,
TRIM49B, TRIM49C, TRIM49D1, TRIM49D2, TRIM51, TRIM51G, TRIM59, TRIM64, TRIM64B, TRIM64C, TRIM77, TRIP11, TRMT1L, TRMT5, TRNT1, TRPC4, TSPAN17, TSTD2, TULP3, UACA, UBA6, UBE2W, UBL5, UNC119B, UPK2,
USP13, USP45, USP9X, VCPIP1, VILL, VPS13A, VPS13B, VTA1, VWA3A, WASHC4, WDCP, WDFY1, WDR33, WDR48, WDR7, WFDC10A, WFDC10B, WRN, XK, XPC, XRN1, YES1, ZBTB2, ZBTB33, ZC3H14,
ZC3H7A, ZCCHC24, ZFAND5, ZFYVE16, ZFYVE9, ZIC2, ZKSCAN3, ZKSCAN4, ZMYND8, ZNF184, ZNF185, ZNF267, ZNF277, ZNF280B, ZNF493, ZNF518A, ZNF569, ZNF600, ZNF638, ZNF648, ZNF654, ZNF664, ZNF791, ZNF836, ZNF841,
ZNF878, ZNF880, ZW10

Study: PMC9473489
